# positive regulation of translational elongation

Organism: Xenopus laevis
Source: Gene Ontology annotations
Aspect: biological process
Evidence codes: IEA electronic annotation

Any process that activates or increases the frequency, rate or extent of translational elongation.

Genes annotated directly (1):
- eif5a2.S (eukaryotic translation initiation factor 5A S homeolog): acts upstream of or within, IEA

Further genes annotated to more specific terms (1):
smyd5.L

Identifier: GO:0045901
Synonyms: up regulation of translational elongation; up-regulation of translational elongation; upregulation of translational elongation
Parent terms: is a regulation of translational elongation; is a positive regulation of translation
Regulates: positively regulates translational elongation
Child terms with annotated genes: positive regulation of cytoplasmic translational elongation (1)
